Organism: Homo sapiens
Source: GenCC gene-disease validity submissions

Genes (4):
- ADAR (adenosine deaminase RNA specific): supportive (autosomal dominant, Orphanet) PMID:24262145
- MT-ATP6 (mitochondrially encoded ATP synthase 6): supportive (autosomal dominant, Orphanet)
- NUP54 (nucleoporin 54): supportive (autosomal dominant, Orphanet) PMID:36333996
- NUP62 (nucleoporin 62): limited (autosomal recessive, Ambry Genetics); limited (unknown, Labcorp Genetics (formerly Invitae)) PMID:16786527; supportive (autosomal dominant, Orphanet); strong (autosomal recessive, G2P) PMID:16786527; 1 more

Disease: familial infantile bilateral striatal necrosis
Identifier: MONDO:0010080
